Myotis pruinosus: curated Gene Ontology annotations
Source: UniProt-GOA
Evidence codes: ISS sequence or structural similarity

mitochondrial inner membrane (cellular component, GO:0005743)
- MT-CYB (Cytochrome b): located in, ISS
